Organism: Drosophila melanogaster
Source: ChIP-Atlas target genes
Method: ChIP-seq peaks within 1 kb of the transcription start site, averaged over public experiments; at most 1,000 genes are listed

Genes ranked by mean peak score (1000):
CG32939, CG18542, eca, ave, Rpn6, mtSSB, p24-2, Unc-115b, His2B:CG33904, His2B:CG33898, His2B:CG33896, His2B:CG33894, His2B:CG33892, His2B:CG33890, His2B:CG33868, His2A:CG33865, His2A:CG33862, His2A:CG33850, His2A:CG33847, His2A:CG33844, His2A:CG33841, His2A:CG33838, His2A:CG33835, His2A:CG33832, His2A:CG33808,
RhoGAP93B, Creld, Nrg, CG5916, Mic26-27, Prosalpha7, CG1671, kibra, Hacl, CG4502, Capr, TAF1C-like, MESK2, Gp150, Snx27, Coq7, CG1965, CG1105, His2B:CG33910, His2B:CG33908, His2B:CG33906, His2B:CG33902, His2B:CG33900, His2B:CG33888, His2B:CG33886,
His2B:CG33884, His2B:CG33882, His2B:CG33880, His2B:CG33878, His2B:CG33876, His2B:CG33874, His2B:CG33872, His2B:CG33870, CG6325, XNP, CG5116, CG42488, SCCRO4, Pex23, OstDelta, CG14488, RpL32, CG7943, CG11857, MED7, Cap-H2, janB, janA, Sry-beta, Sry-alpha,
CG8613, PolA1, Epg5, CG4281, CG14054, CG11964, Ube3a, CG7600, Tnpo-SR, Snapin, HemK2, Pym, CG14441, CG14440, cyst, rngo, Cdc50, CG13096, SMC1, Hsp68, pds5, Mppe, Unc50, CG8043, CG11755,
mth, Ptpmeg, CG12163, pug, CG46459, CG14683, hts, CalpA, NAT1, CG2924, eIF3f1, PGAP3, Hsepi, mnb, CG6788, Flo2, CG32590, Grx5, Dpit47, Adf1, wmd, levy, osa, Pxt, mi,
RabX1, CG18596, jvl, chk, CG5174, CG45092, Lk, CG34039, hdm, Ykt6, FAM21, CG11180, CG4853, nanos, CG11779, jagn, Vps36, Liprin-beta, CG5510, tej, udd, Cul4, Bulli, CG10147, Tpr2,
IntS8, Usp5, BtbVII, klar, BORCS6, aux, CG31516, Pde11, CG15160, Mtch, Mkp, CG34140, su(w[a]), gammaCOP, CG9641, CG3165, Oatp30B, Naa30A, CG11409, CkIalpha, CaBP1, CG9175, Kyat, snama, Pex10,
CG12099, Sf3b1, Nle, stx, ras, eIF3c, CCHa1-R, RpS30, RpS7, Anp, eff, CG13692, CG11885, mRpL39, Prosbeta2, CG14657, Sirt7, CG31122, CG10864, PIG-C, Dpm2, CG12016, Paip2, CG6761, CG16711,
prg, Agpat2, Usp47, DnaJ-1, spin, CG9215, CG8097, mRpL4, CG4440, CG9636, CG33722, CG18749, fra, drn, CrebB, Pep, nmo, Pop4, Rs1, CG30373, CG3760, CG30427, rb, CHOp24, Spec2,
RpL13A, Dph4, GC1, CG12213, Rab10, CG17068, wake, loco, Meltrin, CG17129, Slbp, Rpn2, mrn, CG12301, pad, SF2, PGAP5, Mgat1, CG43308, CG4622, CG11413, vimar, CG30156, CG17002, Cubn2,
CG14130, Vps15, CG8420, CG7289, CG15362, CG15356, Dbp45A, CG13742, PpD3, CG12948, CG7650, mRpL42, bun, Srp14, PIG-N, EloB, bigmax, Hmu, CG12118, Sik3, Bka, CG42271, IntS4, alph, CG31041,
mute, PIG-V, trio, CG9205, Syx5, CG5861, Ubc6, RpS2, Ptpmeg2, Vps16A, TrpRS, Pcif1, Spn, RpS28a, Mgat2, Axn, nsl1, c(3)G, Acyp2, Rab30, Caper, eIF4E6, CG1951, Sf3a1, Irc,
CG8149, sau, CG15387, M6, Glg1, Pif1B, Pif1A, CCT7, UQCR-14, Chc, TTLL4A, NiPp1, CG6805, sw, scny, Ppat-Dpck, Sar1, Map205, CG5273, Vps45, CG9393, Rab19, Zdhhc8, CG11030, BCL7-like,
Ptp61F, CG10038, 312, cpb, ssh, mRF1, Nmnat, CG9426, a10, Fit2, tHMG1, CCT1, HDAC6, CG9114, Odj, CG9776, CG14645, CG12096, Bap60, RanBPM, gb, CG5815, TAF1B, Invadolysin, Hsp110,
Mcm5, Art1, ORY, btn, IKKepsilon, Efa6, CG31678, hfw, Mur2B, CG3740, CG4707, CG42361, CG42360, RNaseX25, RIOK2, GlnRS, CG9135, Or9a, Neb-cGP, CNBP, CG9849, Atx2, bocks, Ubc7, SMC3,
Regnase-1, CG8312, sud1, sra, nclb, PIG-S, CG30016, CG30015, CG11168, Bin1, Idh3b, Wdr92, Prestin, Tmem63, uno, Dpm3, Tango6, PIG-U, Nak, CG13097, Smurf, CG30105, Vps13D, CG10973, hppy,
rump, fy, emb, PRL-1, EndoGI, COX7A, Arl2, Ehbp1, mxc, Larp7, dome, Ubqn, Nup358, CG10347, ATP7, CG15118, CG15111, Rga, Atu, Ndfip, Krn, CG7484, CG2224, CDase, Sec24CD,
Phm, Pask, stl, CycB, shtd, CG6299, CG6294, Sbf, Cap-D2, Bub3, Rab35, Scm, Dh44, Ggt-1, Yip1d1, dUTPase, Art8, CG31974, CG11454, CG30389, inc, CG14795, gzl, fax, Serinc,
Nipsnap, CG31683, CG18858, sav, lectin-22C, Ublcp1, Su(dx), Pp2A-29B, CSN8, Plap, CG31922, Der-2, wfs1, ast, S, Nup133, psidin, PIG-L, CG4612, Brca2, Cep135, ND-B14.5A, SmD3, Oda, Cul5,
Bicra, Atg14, Socs16D, Rad51D, CG8046, eIF1A, Vps39, CG1407, CG12129, grsm, Spc25, boca, Vps13, Rpe, Mms19, Kat60, THG, Polr2J, Rnmt, CG15141, TER94, Hsp60A, mRpL47, Kdm3, CG8176,
CG3732, Cdc23, viaf, Usp7, smid, SMSr, foi, GstO1, Kpc1, CG42542, lost, CG9853, CG7166, Alg11, CG4610, Lhr, Bap55, dgrn, Sec20, GCS2beta, CG5131, snf, Stt3B, Cdk7, CG11839,
Sec3, COX7B, Sec61alpha, RpS13, Hip1, Daxx, Trp1, Hsp83, CG14965, eIF2gamma, Su(var)3-9, Set, CG10616, Tfb1, Spx, Rbcn-3A, Arc2, SERCA, His4:CG33909, His4:CG33905, His4:CG33903, His4:CG33901, His4:CG33889, His4:CG33887, His4:CG33885,
His4:CG33883, His4:CG31611, His3:CG33866, His3:CG33863, His3:CG33860, His3:CG33857, His3:CG33854, His3:CG33851, His3:CG33848, His3:CG33845, His3:CG33842, His3:CG33839, His3:CG33836, His3:CG33833, His3:CG33815, His3:CG33812, His3:CG33809, His3:CG33806, His3:CG33803, His3:CG31613, jigr1, CG8950, Mov10, vers, Rab21,
Coa7, l(2)k01209, cnk, MCU, CG3744, CG31381, CG11089, shi, Sec23, RpS10b, MTA1-like, PhKgamma, CG3548, ATPsynF, CG44774, CG31687, Hcs, HDAC3, CG45100, Ent1, ewg, CG3777, kis, alpha-Man-IIb, Cf2,
CG3008, omd, flfl, CG30195, CG2852, Lam, Hel25E, ncm, Sirt4, CG4119, Lap1, Agps, Atf-2, Zip48C, Nsun5, CG42359, tyn, ftz-f1, Hil, CG9945, CG15073, Mapmodulin, fln, beta-PheRS, Nca,
CG7646, Alg9, wkd, CG5757, CG5098, blp, CG7326, CG5478, Dora, wapl, Papss, Su(var)2-HP2, Sec61beta, Fibp, Deaf1, row, Smg5, Ccm3, CG6136, Ance, Cdk2, Pax, CG13085, Alp12, Cont,
Pop2, CG6928, pon, CG6791, CG31493, Alms1a, Ccdc85, Rtf1, her, Trpgamma, Vap33, Rai1, CG13005, CheA56a, CG30122, CG5004, sov, Wdr33, CG2182, Top1, CG8405, kto, elm, a6, RpL34a,
MED27, Trmt61, ND-ASHI, Fum1, CG5114, CG10565, fwe, CkIIalpha-i1, SdhBL, Flacc, Tsr1, rut, TTLL4B, Scsalpha1, RpS29, CG1636, CG15343, CG7457, CG30349, CCT8, Trax, Cog2, mre11, corolla, ND-24,
garz, CG8841, CG6420, CG14244, bcn92, Taf7, EMC1, Ttc19, Acn, STUB1, bug, Diap2, SA1, Gas41, bic, Spt3, DCAF12, CG5721, CG17574, Zip99C, CG34133, Sumo, l(3)73Ah, fab1, CG33981,
CG32163, CG14270, CG10803, Iswi, CG33672, Mvk, JMJD6, Muted, CG7071, Xbp1, CG9406, Atpalpha, rux, MCTS1, CG8321, brun, CG2614, Hmr, CG2124, su(sable), Dredd, RpL18A, MESR4, Dci, Usp1,
cactin, aurA, Pp4-19C, CG3281, CG2765, l(3)psg2, zf30C, unk, spas, Miro, SmE, CG34132, Sod2, Arp53D, Rab26, Pc, cm, sloth2, sloth1, BubR1, Npl4, Desat1, CG46427, CG17207, nonC,
RpL26, CG3902, bdg, homer, Liprin-alpha, Galphas, CkIIbeta, ArfGAP1, mys, fs(1)h, ref(2)P, spn-E, ND-23, Actbeta, mkg-p, Tpt, CG13667, vilya, sel, magu, dwg, Wdr59, TfIIFalpha, Ptp52F, Lis-1,
CG1024, r2d2, Herp, Rab39, Pop1, Pdp, Nph, Nlp, Mlc-c, gudu, CG5149, z, tant, boi, Jon65Ai, EMC3, Dpy-30L1, sut1, slv, Alg3, heph, CG2003, pod1, ReepB, C3G,
Rab6, Phae1, Tom7, CG8229, CG33199, Ptip, Hsp70Ba, Hira, okr, CG3558, Sac1, Psf1, CG32318, CG4554, scu, Swt1, wac, DIP2, vib, mu2, Cnb, raskol, ckn, aPKC, Apt1,
CG9427, CG8319, CG17712, CG17648, asp, Pi3K68D, Orc5, Arpc1, RtcB, Rcd2, bai, Ythdf, Pat1, Tfb5, SelT, G9a, CG31917, CG3038, CG3335, usp, CG4313, Actn, mRpS17, Nop60B, CG8668,
CG12375, Prtl99C, CG42592, Atg16, CG16952, mRpL10, Pak, Ogdh, CG7483, CG11698, CG11694, Pcyt1, CG32313, mbt, CG14442, RhoGAP68F, Pp1alpha-96A, ND-SGDH, CG15390, Atxn7, Ptpa, CG9662, CG15412, Ino80, Aptx,
ms(3)K81, Rb97D, CG5500, Tpc1, Nup153, CG9784, slo, Upf1, Ppox, Cog1, CG7840, GckIII, wts, dj-1beta, TM9SF4, Smyd5, Oga, Coa8, CG14818, RhoGAPp190, Rpn10, Cortactin, AnxB9, yellow-f2, Ns3,
CG8617, CG7488, CG14561, Aatf, mthl2, TM9SF3, bsf, Ntf-2r, trus, bc10, CG11403, jar, Cdep, CG31457, Tat, Shc, sofe, Torsin, Cbp80, CG2186, PPP4R2r, CG2887, SP1029, CycT, lolal,
Srrm1, CG10914, Usp32, RpL6, Rab8, Cbp20, CG7218, CG31106, Saysd1, Pi3K92E, Lrrk, grau, CG9346, tud, Hsp70Ab, Hsp70Aa, Su(P), HP4, CG8209, CG4101, qless, mRpL32, rhea, htk, m-cup,
Det, Smug, CG18549, P58IPK, Kap3, CG7920, CG42759, CG34348, CG10600, mib1, Girdin, MnM, CG9044, CG15525, CG11504, cert, IKKbeta, CG5013, polybromo, CG14646, mRpL17, lilli, Tudor-SN, NTPase, CG8578

Factor: TfAP-2 (Transcription factor AP-2)
